GO term: sulfate:bicarbonate antiporter activity
Species: Homo sapiens
Database: Gene Ontology annotations
Description: Enables the transfer of a solute or solutes from one side of a membrane to the other according to the reaction: sulfate(out) + bicarbonate(in) = sulfate(in) + bicarbonate(out).
Identifier: GO:0015383
Synonyms: sulfate:hydrogencarbonate antiporter activity; sulphate:bicarbonate antiporter activity
Parent terms: is a solute:inorganic anion antiporter activity; is a secondary active sulfate transmembrane transporter activity; is a bicarbonate transmembrane transporter activity
Aspect: molecular function
Evidence codes: IDA direct assay; IEA electronic annotation; ISS sequence or structural similarity

Genes annotated directly (2):
- SLC26A1 (solute carrier family 26 member 1): enables, ISS; IEA
- SLC26A6 (solute carrier family 26 member 6): enables, IDA PMID:12444019
